acetyl CoA:(Z)-3-hexen-1-ol acetyltransferase activity
Arabidopsis thaliana, Gene Ontology annotations

Catalysis of the reaction: acetyl-CoA + (Z)-3-hexen-1-ol = CoA + (Z)-3-hexen-1-yl acetate.

Identifier: GO:0010327
Parent terms: is a O-acetyltransferase activity
Aspect: molecular function
Evidence codes: IDA direct assay; IMP mutant phenotype

Genes annotated directly (1):
- CHAT (acetyl CoA:(Z)-3-hexen-1-ol acetyltransferase): enables, IDA PMID:17163881; IMP PMID:17163881
